Organism: Drosophila melanogaster
Source: Gene Ontology annotations
Aspect: biological process
Evidence codes: IDA direct assay; IGI genetic interaction; IMP mutant phenotype; IPI physical interaction

Genes annotated directly (11):
- Cmtr1 (Cap methyltransferase 1): involved in, IMP PMID:32504809
- loqs (loquacious): involved in, IMP PMID:29040648
- Dcr-2 (Dicer-2): involved in, IMP PMID:15066283; IMP PMID:15550672; IDA PMID:17662944; IDA PMID:20639883; 1 more
- AGO2 (Argonaute 2): involved in, IMP PMID:15231716; IDA PMID:17123955; IDA PMID:17662944; IDA PMID:20639883; 1 more
- Hsp83 (Heat shock protein 83): involved in, IGI with p23, Hsc70-4 PMID:29775584; IPI with Cyp40, AGO2, AGO1 PMID:33176138
- r2d2 (r2d2): involved in, IDA PMID:14512631; IMP PMID:15550672; IDA PMID:20639883
- Cyp40 (Cyclophilin 40): involved in, IGI with AGO2 PMID:33176138
- AGO1 (Argonaute-1): involved in, IDA PMID:30590701
- armi (armitage): involved in, IMP PMID:15035985
- Hsc70-4 (Heat shock protein 70 cognate 4): involved in, IGI with Hsp83, p23 PMID:29775584
- Dcr-1 (Dicer-1): involved in, IMP PMID:15066283

Complexes and other annotated entities (1):
- siRNA RISC-loading complex, R2D2 variant: involved in, IDA PMID:20639883

GO term: RISC complex assembly
The process in which a single-stranded small RNA is incorporated within the RNA-initiated silencing complex (RISC). The assembly includes the maturation of the small RNA, the stabilization of the complex by accessory proteins of the RISC complex, duplex separation and the release of the second strand, forming a base-pairing complement complex that mediates gene silencing by small RNA.
Identifier: GO:0070922
Parent terms: is a protein-RNA complex assembly; part of regulatory ncRNA-mediated gene silencing
